negative regulation of G2/MI transition of meiotic cell cycle
Xenopus tropicalis, Gene Ontology annotations

Any signaling pathway that decreases or inhibits the activity of a cell cycle cyclin-dependent protein kinase to modulate the switch from G2 phase to MI phase of the meiotic cell cycle.

Identifier: GO:0110031
Parent terms: is a regulation of G2/MI transition of meiotic cell cycle; is a negative regulation of meiotic cell cycle phase transition; is a negative regulation of cell cycle G2/M phase transition
Regulates: negatively regulates G2/MI transition of meiotic cell cycle
Aspect: biological process
Evidence codes: IBA biological aspect of ancestor

Genes annotated directly (2):
- pkmyt1 (protein kinase, membrane associated tyrosine/threonine 1): involved in, IBA
- stk35l (serine/threonine kinase 35 like): involved in, IBA
